# formation of primary germ layer

Organism: Homo sapiens
Source: Harmonizome dataset GO Biological Process Annotations 2015
Set type: biological process

The formation of the ectoderm, mesoderm and endoderm during gastrulation. (Gene Ontology, GO_0001704)

Genes (45):
DKK1 BMP7 ECSIT SMAD3 BMPR2 EPHA2 DUSP4 FOXA2 BMPR1A SOX7 HTT FOXC1 HAND1 MACF1 LEF1 EOMES ACVR1 POFUT2 CHRD EXT2 SOX17 KIF16B TWSG1 TBX6 SNAI1
AXIN1 NR4A3 PRKACA PRKAR1A TBX20 LHX1 TLX2 NF2 DUSP1 CRB2 SCX TNRC6C SRF WNT3 DUSP5 WLS DUSP2 GATA4 SMAD2 NOG

Link: http://amigo.geneontology.org/amigo/term/GO:0001704
